# ACAP1

Organism: Homo sapiens
Source: Harmonizome dataset Pathway Commons Protein-Protein Interactions
Set type: interacting protein
Association: protein-protein associations from low-throughput or high-throughput protein-protein interaction data
Measurement: association by data aggregation

ArfGAP with coiled-coil, ankyrin repeat and PH domains 1.  (NCBI Entrez Gene Database, 9744)

Genes (13):
ABL1, AKT1, ARF6, GRB2, IFFO1, IKBKG, NCK1, PLD1, PLD2, SRC, TFRC, UBC, VAMP3

Link: http://www.ncbi.nlm.nih.gov/gene/9744
